# Nerve Sheath Neoplasms

Organism: Homo sapiens
Source: miEAA, MNDR precursor

microRNAs (141):
hsa-let-7a-1, hsa-let-7a-2, hsa-let-7a-3, hsa-let-7f-1, hsa-let-7f-2, hsa-mir-1-1, hsa-mir-1-2, hsa-mir-101-1, hsa-mir-101-2, hsa-mir-103a-1, hsa-mir-103a-2, hsa-mir-103b-1, hsa-mir-103b-2, hsa-mir-105-1, hsa-mir-105-2, hsa-mir-1184-1, hsa-mir-1233-1, hsa-mir-1233-2, hsa-mir-124-1, hsa-mir-124-2, hsa-mir-124-3, hsa-mir-125b-1, hsa-mir-125b-2, hsa-mir-128-1, hsa-mir-128-2,
hsa-mir-1285-1, hsa-mir-1285-2, hsa-mir-129-1, hsa-mir-129-2, hsa-mir-1302-1, hsa-mir-1302-2, hsa-mir-1302-3, hsa-mir-1302-4, hsa-mir-1302-5, hsa-mir-1302-6, hsa-mir-1302-7, hsa-mir-1302-8, hsa-mir-133a-1, hsa-mir-133a-2, hsa-mir-135a-1, hsa-mir-135a-2, hsa-mir-138-1, hsa-mir-138-2, hsa-mir-151a, hsa-mir-153-1, hsa-mir-153-2, hsa-mir-16-1, hsa-mir-16-2, hsa-mir-181a-1, hsa-mir-181a-2,
hsa-mir-181b-1, hsa-mir-181b-2, hsa-mir-194-1, hsa-mir-194-2, hsa-mir-196a-1, hsa-mir-196a-2, hsa-mir-1972-1, hsa-mir-199a-1, hsa-mir-199a-2, hsa-mir-19b-1, hsa-mir-19b-2, hsa-mir-203a, hsa-mir-218-1, hsa-mir-218-2, hsa-mir-24-1, hsa-mir-24-2, hsa-mir-26a-1, hsa-mir-26a-2, hsa-mir-29b-1, hsa-mir-29b-2, hsa-mir-30c-1, hsa-mir-30c-2, hsa-mir-3130-1, hsa-mir-3130-2, hsa-mir-3179-1,
hsa-mir-3179-2, hsa-mir-3179-3, hsa-mir-320b-1, hsa-mir-320b-2, hsa-mir-320c-1, hsa-mir-320c-2, hsa-mir-320d-1, hsa-mir-320d-2, hsa-mir-329-1, hsa-mir-329-2, hsa-mir-371a, hsa-mir-376a-1, hsa-mir-376a-2, hsa-mir-378d-1, hsa-mir-378d-2, hsa-mir-450a-1, hsa-mir-450a-2, hsa-mir-451a, hsa-mir-486-1, hsa-mir-509-1, hsa-mir-509-2, hsa-mir-509-3, hsa-mir-512-1, hsa-mir-512-2, hsa-mir-513a-1,
hsa-mir-513a-2, hsa-mir-514a-1, hsa-mir-514a-2, hsa-mir-514a-3, hsa-mir-515-1, hsa-mir-515-2, hsa-mir-516a-1, hsa-mir-516a-2, hsa-mir-516b-1, hsa-mir-516b-2, hsa-mir-518a-1, hsa-mir-518a-2, hsa-mir-519a-1, hsa-mir-519a-2, hsa-mir-521-1, hsa-mir-521-2, hsa-mir-526a-1, hsa-mir-526a-2, hsa-mir-548a-1, hsa-mir-548a-2, hsa-mir-548a-3, hsa-mir-548d-1, hsa-mir-548d-2, hsa-mir-550a-1, hsa-mir-550a-2,
hsa-mir-550a-3, hsa-mir-550b-1, hsa-mir-550b-2, hsa-mir-663a, hsa-mir-664a, hsa-mir-7-1, hsa-mir-7-2, hsa-mir-7-3, hsa-mir-9-1, hsa-mir-9-2, hsa-mir-9-3, hsa-mir-92a-1, hsa-mir-92a-2, hsa-mir-941-1, hsa-mir-941-3, hsa-mir-941-4
